# PMC3729750-NIHMS493477-supplement-1.doc-3-Supplementary Table 4 Whole Exome Sequencing Of Individual Patients Without SETBP1 Mutation 1 SETBP1

Organism: Homo sapiens
Source: Enrichr library Rummagene transcription factors
Set type: gene sets mined from supplementary tables of open-access papers
Resource: https://rummagene.com/

Genes (21):
ADGRV1, ASXL1, CBL, CDH23, CSF3R, DNMT3A, EZH2, LUC7L2, PCBP2, PRPF8, PTEN, RAD21, RIT1, RUNX1, SF3B1, SGPP2, SRSF2, STAG2, TET2, TP53, U2AF1

Study: PMC3729750
